positive regulation of ornithine catabolic process
Mus musculus, Gene Ontology annotations

Any process that activates or increases the frequency, rate or extent of ornithine catabolic process.

Identifier: GO:1903268
Synonyms: positive regulation of ornithine breakdown; positive regulation of ornithine catabolism; positive regulation of ornithine degradation; up regulation of ornithine breakdown; up regulation of ornithine catabolic process; up regulation of ornithine catabolism
Parent terms: is a positive regulation of catabolic process; is a positive regulation of amino acid metabolic process; is a positive regulation of small molecule metabolic process; is a regulation of ornithine catabolic process
Regulates: positively regulates L-ornithine catabolic process
Aspect: biological process
Evidence codes: IEA electronic annotation; ISO sequence orthology

Genes annotated directly (1):
- Hnf4a (hepatic nuclear factor 4, alpha): involved in, IEA; ISO
